# Aerobic Respiration (GO:0009060)

Organism: Homo sapiens
Source: Enrichr library GO Biological Process 2026
Set type: genes annotated to a Gene Ontology biological process
Resource: http://www.geneontology.org/

Genes (127):
ACO2, ALDOA, ALDOB, ALDOC, ATP5F1C, ATP5F1D, BLOC1S1, C2orf69, COX7A1, COX7A2, CS, CSKMT, DLAT, DLD, DLST, ENO1, ENO2, ENO3, ENO4, FH, GAPDH, GAPDHS, GCK, GPI, HK1,
HK2, HK3, HKDC1, IDH1, IDH2, IDH3A, IDH3B, IDH3G, KGD4, LDHA, MDH1, MDH1B, MDH2, MFN2, MT-CO1, MT-ND1, MT-ND2, MT-ND3, MT-ND4, MT-ND4L, MT-ND5, MT-ND6, MTFR1, MTFR1L, MTFR2,
NDUFA1, NDUFA10, NDUFA11, NDUFA12, NDUFA13, NDUFA2, NDUFA3, NDUFA5, NDUFA6, NDUFA7, NDUFA8, NDUFA9, NDUFAB1, NDUFB1, NDUFB10, NDUFB11, NDUFB2, NDUFB3, NDUFB4, NDUFB5, NDUFB6, NDUFB7, NDUFB8, NDUFB9, NDUFC1,
NDUFC2, NDUFS1, NDUFS2, NDUFS3, NDUFS4, NDUFS5, NDUFS6, NDUFS7, NDUFS8, NDUFV1, NDUFV2, NDUFV3, NNT, OGDH, OGDHL, OXA1L, PDHA1, PDHA2, PDHB, PDHX, PFKFB1, PFKFB2, PFKFB3, PFKFB4, PFKL,
PFKM, PGAM2, PGAM4, PGK1, PGK2, PGM1, PKLR, PKM, SDHA, SDHAF2, SDHAF4, SDHB, SDHC, SDHD, SIRT3, SLC25A14, SLC25A51, SUCLA2, SUCLG1, SUCLG2, SURF1, TPI1, UCP2, UQCRB, UQCRC1,
UQCRC2, UQCRH
